Weight loss
Homo sapiens, Human Phenotype Ontology gene annotations

Reduction of total body weight.

Identifier: HP:0001824
Synonyms: Loss of weight
Parent terms: is a Decreased body weight
Child terms with annotated genes: Cachexia (108)

Genes with this phenotype in their diseases (353):
- TLR7: Systemic lupus erythematosus (ORPHA:536, very frequent)
- PXK: Systemic lupus erythematosus (ORPHA:536, very frequent)
- EPCAM: Lynch syndrome (ORPHA:144, very frequent); Congenital tufting enteropathy (ORPHA:92050, frequent)
- CYP24A1: hypercalcemia, infantile, 1 (OMIM:143880)
- BCOR: Acute promyelocytic leukemia (ORPHA:520, frequent)
- BIRC3: MALT lymphoma (ORPHA:52417, very frequent)
- SEMA4A: Familial colorectal cancer Type X (ORPHA:440437, very frequent)
- VCP: Amyotrophic lateral sclerosis (ORPHA:803, frequent)
- ATRX: Neuroendocrine tumor of stomach (ORPHA:100075, frequent)
- ZNRF3: Adrenocortical carcinoma (ORPHA:1501, frequent)
- CTNS: nephropathic cystinosis (OMIM:219800, 1/1)
- FANCC: Fanconi anemia (ORPHA:84, occasional)
- CCNF: Amyotrophic lateral sclerosis (ORPHA:803, frequent)
- POU6F2: Nephroblastoma (ORPHA:654, occasional)
- ZMPSTE24: Hutchinson-Gilford progeria syndrome (ORPHA:740, very frequent)
- DNAJC13: Hereditary late-onset Parkinson disease (ORPHA:411602, occasional)
- PRPH: Amyotrophic lateral sclerosis (ORPHA:803, frequent)
- PTCRA: immunodeficiency 126, susceptibility to (OMIM:620931, 1/1)
- ERBB3 (erb-b2 receptor tyrosine kinase 3): Hirschsprung disease (ORPHA:388, frequent)
- KRT10: Autosomal dominant epidermolytic ichthyosis (ORPHA:312, very frequent)
- PFN1: Amyotrophic lateral sclerosis (ORPHA:803, frequent)
- FAAP100: Fanconi anemia (ORPHA:84, occasional)
- PSAP: Infantile Krabbe disease (ORPHA:206436, occasional)
- FUS: Amyotrophic lateral sclerosis (ORPHA:803, frequent)
- ETS1 (ETS proto-oncogene 1, transcription factor): Systemic lupus erythematosus (ORPHA:536, very frequent)
- PIK3R1: SHORT syndrome (ORPHA:3163, frequent)
- CBL: Aggressive systemic mastocytosis (ORPHA:98850, frequent)
- TBK1: Amyotrophic lateral sclerosis (ORPHA:803, frequent)
- CHMP2B (charged multivesicular body protein 2B): Amyotrophic lateral sclerosis (ORPHA:803, frequent)
- CHCHD10: Amyotrophic lateral sclerosis (ORPHA:803, frequent)
- JPH3: Huntington disease-like 2 (ORPHA:98934, occasional); Huntington disease-like 2 (OMIM:606438)
- NFKBIL1: rheumatoid arthritis (OMIM:180300)
- EDN3: Hirschsprung disease (ORPHA:388, frequent)
- C4A: Behçet disease (ORPHA:117, occasional); Systemic lupus erythematosus (ORPHA:536, very frequent)
- SYK: immunodeficiency 82 with systemic inflammation (OMIM:619381, 3/6)
- IKZF1: Stevens-Johnson syndrome (ORPHA:36426, very frequent)
- COL4A6: X-linked Alport syndrome-diffuse leiomyomatosis (ORPHA:1018, occasional)
- MYL2: Congenital fiber-type disproportion myopathy (ORPHA:2020, frequent)
- IFIH1: Aicardi-Goutieres syndrome 7 (OMIM:615846, 1/5)
- HLA-DQB1: Bullous pemphigoid (ORPHA:703, very frequent); Idiopathic achalasia (ORPHA:930, frequent); celiac disease (OMIM:212750)
- KRT1: Autosomal dominant epidermolytic ichthyosis (ORPHA:312, very frequent)
- P4HA2: Giant cell arteritis (ORPHA:397, very frequent)
- ABCD3: Oculopharyngodistal myopathy (ORPHA:98897, very frequent)
- TWNK: sensory ataxic neuropathy, dysarthria, and ophthalmoparesis (OMIM:607459, 2/7)
- HLA-DPB1: Granulomatosis with polyangiitis (ORPHA:900, very frequent); Chronic beryllium disease (ORPHA:133, frequent)
- TNFSF4: Systemic lupus erythematosus (ORPHA:536, very frequent)
- STAT6: Solitary fibrous tumor (ORPHA:2126, occasional)
- AK2: Reticular dysgenesis (ORPHA:33355, frequent)
- GJA1: Erythrokeratodermia variabilis (ORPHA:317, very frequent)
- IRAK1: Systemic lupus erythematosus (ORPHA:536, very frequent)
- GNPTAB: Mucolipidosis type II (ORPHA:576, occasional)
- IL12A-AS1: Behçet disease (ORPHA:117, occasional)
- SCNN1G (sodium channel epithelial 1 subunit gamma): Generalized pseudohypoaldosteronism type 1 (ORPHA:171876, occasional)
- GLT8D1: Amyotrophic lateral sclerosis (ORPHA:803, frequent)
- CRLF1: Idiopathic achalasia (ORPHA:930, frequent)
- FLNA: Melnick-Needles syndrome (OMIM:309350, 1/1)
- FANCM: Fanconi anemia (ORPHA:84, occasional)
- MSH6: Lynch syndrome (ORPHA:144, very frequent)
- SDHB: Sporadic pheochromocytoma/secreting paraganglioma (ORPHA:276621, frequent); Hereditary pheochromocytoma-paraganglioma (ORPHA:29072, frequent); Isolated succinate-CoQ reductase deficiency (ORPHA:3208, frequent); 1 more
- F5: Budd-Chiari syndrome (ORPHA:131, occasional)
- CDKN2B: Multiple endocrine neoplasia type 1 (ORPHA:652, frequent)
- ATP7B: Wilson disease (ORPHA:905, very frequent)
- TRIM28: Nephroblastoma (ORPHA:654, occasional)
- MAD2L2: Fanconi anemia (ORPHA:84, occasional)
- IL2RA: Rheumatoid factor-negative polyarticular juvenile idiopathic arthritis (ORPHA:85408, occasional)
- IL2RB: Rheumatoid factor-negative polyarticular juvenile idiopathic arthritis (ORPHA:85408, occasional)
- CCND1: Mantle cell lymphoma (ORPHA:52416, frequent); Multiple myeloma (ORPHA:29073, occasional)
- TGFBR2 (transforming growth factor beta receptor 2): Lynch syndrome (ORPHA:144, very frequent)
- ABCC8: Isolated permanent neonatal diabetes mellitus (ORPHA:99885, very frequent)
- TNIP1: Systemic lupus erythematosus (ORPHA:536, very frequent)
- CR2: Systemic lupus erythematosus (ORPHA:536, very frequent)
- TERT (telomerase reverse transcriptase): Adrenocortical carcinoma (ORPHA:1501, frequent)
- STAT3 (signal transducer and activator of transcription 3): Isolated permanent neonatal diabetes mellitus (ORPHA:99885, very frequent); Acute promyelocytic leukemia (ORPHA:520, frequent)
- JAK2: Familial thrombocytosis (ORPHA:71493, occasional); Polycythemia vera (ORPHA:729, very frequent); Budd-Chiari syndrome (ORPHA:131, occasional)
- CD247: Rheumatoid factor-negative polyarticular juvenile idiopathic arthritis (ORPHA:85408, occasional)
- TARDBP: Amyotrophic lateral sclerosis (ORPHA:803, frequent)
- TXNRD2: Familial glucocorticoid deficiency (ORPHA:361, frequent)
- RNF168: RIDDLE syndrome (ORPHA:420741, occasional)
- SEMA4D: Primary sclerosing cholangitis (ORPHA:171, frequent)
- SLC22A4: rheumatoid arthritis (OMIM:180300)
- NEK1 (NIMA related kinase 1): Amyotrophic lateral sclerosis (ORPHA:803, frequent)
- NAB2: Solitary fibrous tumor (ORPHA:2126, occasional)
- WT1: Desmoplastic small round cell tumor (ORPHA:83469, frequent); Nephroblastoma (ORPHA:654, occasional)
- HACD1: Congenital fiber-type disproportion myopathy (ORPHA:2020, frequent)
- CUBN: Imerslund-Gräsbeck syndrome (ORPHA:35858, occasional)
- SDHC: Hereditary pheochromocytoma-paraganglioma (ORPHA:29072, frequent); Carney-Stratakis syndrome (ORPHA:97286, frequent)
- GJB4: Erythrokeratodermia variabilis (ORPHA:317, very frequent)
- NPM1 (nucleophosmin 1): Acute promyelocytic leukemia (ORPHA:520, frequent)
- TPM2: Congenital fiber-type disproportion myopathy (ORPHA:2020, frequent)
- BTK: X-linked agammaglobulinemia (ORPHA:47, occasional)
- ACAT1: Beta-ketothiolase deficiency (ORPHA:134, occasional)
- BRIP1: Fanconi anemia (ORPHA:84, occasional)
- TRIP13: Nephroblastoma (ORPHA:654, occasional)
- PDX1: Isolated permanent neonatal diabetes mellitus (ORPHA:99885, very frequent)
- PRTN3: Granulomatosis with polyangiitis (ORPHA:900, very frequent)
- AMN: Imerslund-Gräsbeck syndrome (ORPHA:35858, occasional)
- PALLD: Familial pancreatic carcinoma (ORPHA:1333, very frequent)
- ANO1: intestinal dysmotility syndrome (OMIM:620045, 1/2)
- FANCG: Fanconi anemia (ORPHA:84, occasional)
- DAO: Amyotrophic lateral sclerosis (ORPHA:803, frequent)
- ERCC4: Fanconi anemia (ORPHA:84, occasional)
- RARA: Acute promyelocytic leukemia (ORPHA:520, frequent)
- TP53: Adrenocortical carcinoma (ORPHA:1501, frequent); Osteosarcoma (ORPHA:668, very rare); Familial pancreatic carcinoma (ORPHA:1333, very frequent)
- VPS35: Hereditary late-onset Parkinson disease (ORPHA:411602, occasional)
- MLH1: Lynch syndrome (ORPHA:144, very frequent)
- UBE2T (ubiquitin conjugating enzyme E2 T): Fanconi anemia (ORPHA:84, occasional)
- NDUFAF6: Primary Fanconi renotubular syndrome (ORPHA:3337, frequent)
- BANK1: Systemic lupus erythematosus (ORPHA:536, very frequent)
- JAZF1: Systemic lupus erythematosus (ORPHA:536, very frequent)
- ACTA1: Congenital fiber-type disproportion myopathy (ORPHA:2020, frequent)
- SLC34A1: Primary Fanconi renotubular syndrome (ORPHA:3337, frequent)
- HLCS: Holocarboxylase synthetase deficiency (ORPHA:79242, very frequent)
- STAR: Familial glucocorticoid deficiency (ORPHA:361, frequent)
- FANCA: Fanconi anemia (ORPHA:84, occasional)
- TMEM127: Hereditary pheochromocytoma-paraganglioma (ORPHA:29072, frequent)
- TCF4: Primary sclerosing cholangitis (ORPHA:171, frequent)
- LIN28B: Neuroblastoma (ORPHA:635, frequent)
- ECE1: Hirschsprung disease (ORPHA:388, frequent)
- MECP2: Systemic lupus erythematosus (ORPHA:536, very frequent)
- KLF1 (KLF transcription factor 1): anemia, congenital dyserythropoietic, type IVa (OMIM:613673, 1/1)
- GABRA3 (gamma-aminobutyric acid type A receptor subunit alpha3): Thyrotoxic periodic paralysis (ORPHA:79102, frequent)
- GDNF: Hirschsprung disease (ORPHA:388, frequent)
- SMAD4 (SMAD family member 4): Familial pancreatic carcinoma (ORPHA:1333, very frequent)
- HLA-DQA1: Idiopathic achalasia (ORPHA:930, frequent); celiac disease (OMIM:212750)
- NEFH: Amyotrophic lateral sclerosis (ORPHA:803, frequent)
- PKHD1: Caroli disease (ORPHA:53035, occasional)
- KDSR: Erythrokeratodermia variabilis (ORPHA:317, very frequent)
- ATXN2 (ataxin 2): Amyotrophic lateral sclerosis (ORPHA:803, frequent)
- PHOX2B: Neuroblastoma (ORPHA:635, frequent)
- DNMT3A: Sporadic pheochromocytoma/secreting paraganglioma (ORPHA:276621, frequent)
- ANKRD55: Rheumatoid factor-negative polyarticular juvenile idiopathic arthritis (ORPHA:85408, occasional)
- LRRK2: Hereditary late-onset Parkinson disease (ORPHA:411602, occasional)
- NUMA1: Acute promyelocytic leukemia (ORPHA:520, frequent)
- PALB2: Fanconi anemia (ORPHA:84, occasional); Familial pancreatic carcinoma (ORPHA:1333, very frequent)
- MEFV: Behçet disease (ORPHA:117, occasional)
- FANCB: Fanconi anemia (ORPHA:84, occasional)
- NOTCH2NLC: Oculopharyngodistal myopathy (ORPHA:98897, very frequent)
- PML: Acute promyelocytic leukemia (ORPHA:520, frequent)
- UNC13A: Amyotrophic lateral sclerosis (ORPHA:803, frequent)
- INS: Isolated permanent neonatal diabetes mellitus (ORPHA:99885, very frequent)
- LRP12: oculopharyngodistal myopathy 1 (OMIM:164310); Amyotrophic lateral sclerosis (ORPHA:803, frequent); Oculopharyngodistal myopathy (ORPHA:98897, very frequent)
- CDH23: TSH-secreting pituitary adenoma (ORPHA:91347, frequent)
- HMGCL: 3-hydroxy-3-methylglutaric aciduria (ORPHA:20, occasional)
- NUTM2B-AS1: Oculopharyngodistal myopathy (ORPHA:98897, very frequent)
- ZBTB16: Acute promyelocytic leukemia (ORPHA:520, frequent)
- NR0B1: X-linked adrenal hypoplasia congenita (ORPHA:95702, occasional)
- CACNA1S: Thyrotoxic periodic paralysis (ORPHA:79102, frequent); Thyrotoxic Periodic Paralysis (OMIM:188580)
- FLI1: Peripheral primitive neuroectodermal tumor (ORPHA:370348, occasional)
- BTNL2 (butyrophilin like 2): Sarcoidosis (ORPHA:797, frequent)
- CFAP410: Amyotrophic lateral sclerosis (ORPHA:803, frequent)
- CTR9 (CTR9 component of Paf1/RNA polymerase II complex): Nephroblastoma (ORPHA:654, occasional)
- UBQLN2: Amyotrophic lateral sclerosis (ORPHA:803, frequent)
- KCNJ18: Thyrotoxic periodic paralysis (ORPHA:79102, frequent); thyrotoxic periodic paralysis, susceptibility to, 2 (OMIM:613239, 8/8)
- DCTN1: Perry syndrome (ORPHA:178509, very frequent); Amyotrophic lateral sclerosis (ORPHA:803, frequent); Perry syndrome (OMIM:168605)
- MSH2: Lynch syndrome (ORPHA:144, very frequent)
- HLA-DRB1: Giant cell arteritis (ORPHA:397, very frequent); Bullous pemphigoid (ORPHA:703, very frequent); Follicular lymphoma (ORPHA:545, very frequent); 4 more
- IGHG1: Systemic lupus erythematosus (ORPHA:536, very frequent)
- MRAP (melanocortin 2 receptor accessory protein): Familial glucocorticoid deficiency (ORPHA:361, frequent)
- SEMA3D: Hirschsprung disease (ORPHA:388, frequent)
- SEMA3C: Hirschsprung disease (ORPHA:388, frequent)
- SRSF2: Aggressive systemic mastocytosis (ORPHA:98850, frequent); Systemic mastocytosis with associated hematologic neoplasm (ORPHA:98849, frequent)
- IVD: Isovaleric acidemia (ORPHA:33, occasional)
- TBL1XR1: Acute promyelocytic leukemia (ORPHA:520, frequent)
- RRM2B: Mitochondrial neurogastrointestinal encephalomyopathy (ORPHA:298, frequent); mitochondrial DNA depletion syndrome 8a (OMIM:612075)
- TAF15: Amyotrophic lateral sclerosis (ORPHA:803, frequent)
- TSHR: Familial gestational hyperthyroidism (ORPHA:99819, very frequent); Familial hyperthyroidism due to mutations in TSH receptor (ORPHA:424, very frequent)
- LPIN2: Majeed syndrome (ORPHA:77297, very frequent)
- POLG: Mitochondrial neurogastrointestinal encephalomyopathy (ORPHA:298, frequent); mitochondrial DNA depletion syndrome 4b (OMIM:613662); sensory ataxic neuropathy, dysarthria, and ophthalmoparesis (OMIM:607459, 2/7); 1 more
- UBAC2: Behçet disease (ORPHA:117, occasional)
- ITGAM: Systemic lupus erythematosus (ORPHA:536, very frequent)
- SLC2A3: Huntington disease (ORPHA:399, frequent)
- FCGR3B: Systemic lupus erythematosus (ORPHA:536, very frequent)
- SLC34A2: Pulmonary alveolar microlithiasis (ORPHA:60025, occasional)
- GATA4: 8p23.1 microdeletion syndrome (ORPHA:251071, frequent)
- VAPB: Amyotrophic lateral sclerosis (ORPHA:803, frequent)
- CALR: Budd-Chiari syndrome (ORPHA:131, occasional)
- IL10: rheumatoid arthritis (OMIM:180300); Behçet disease (ORPHA:117, occasional); Systemic lupus erythematosus (ORPHA:536, very frequent)
- NRAS: Langerhans cell histiocytosis (ORPHA:389, occasional)
- GIGYF2: Hereditary late-onset Parkinson disease (ORPHA:411602, occasional)
- SDHD: Sporadic pheochromocytoma/secreting paraganglioma (ORPHA:276621, frequent); Hereditary pheochromocytoma-paraganglioma (ORPHA:29072, frequent); Isolated succinate-CoQ reductase deficiency (ORPHA:3208, frequent); 1 more
- GBA1: Hereditary late-onset Parkinson disease (ORPHA:411602, occasional)
- RNU7-1: Aicardi-Goutieres syndrome 9 (OMIM:619487, 1/16)
- GATM (glycine amidinotransferase): Primary Fanconi renotubular syndrome (ORPHA:3337, frequent)
- REST: Nephroblastoma (ORPHA:654, occasional)
- FH: Hereditary pheochromocytoma-paraganglioma (ORPHA:29072, frequent)
- SREBF1: Hirschsprung disease (ORPHA:388, frequent)
- TPM3 (tropomyosin 3): Congenital fiber-type disproportion myopathy (ORPHA:2020, frequent)
- GATA2 (GATA binding protein 2): GATA2 deficiency spectrum (ORPHA:228423, frequent)
- FIP1L1 (factor interacting with PAPOLA and CPSF1): Acute promyelocytic leukemia (ORPHA:520, frequent)
- PIK3CA: Lynch syndrome (ORPHA:144, very frequent)
- TREX1: Systemic lupus erythematosus (ORPHA:536, very frequent)
- ABCD1: Hirschsprung disease (ORPHA:388, frequent)
- TNFRSF1B: Classic mycosis fungoides (ORPHA:2584, very rare)
- THPO: Familial thrombocytosis (ORPHA:71493, occasional)
- SLC25A11: Hereditary pheochromocytoma-paraganglioma (ORPHA:29072, frequent)
- CDKN2A: Adrenocortical carcinoma (ORPHA:1501, frequent); Familial pancreatic carcinoma (ORPHA:1333, very frequent)
- ELF4: autoinflammatory syndrome, familial, X-linked, Behcet-like 2 (OMIM:301074, 1/3)
- DIS3L2: Nephroblastoma (ORPHA:654, occasional)
- RHBDF2: Palmoplantar keratoderma-esophageal carcinoma syndrome (ORPHA:2198, frequent)
- GPC3 (glypican 3): Nephroblastoma (ORPHA:654, occasional)
- TET2: Aggressive systemic mastocytosis (ORPHA:98850, frequent); Systemic mastocytosis with associated hematologic neoplasm (ORPHA:98849, frequent)
- UBE2L3 (ubiquitin conjugating enzyme E2 L3): Systemic lupus erythematosus (ORPHA:536, very frequent)
- SLX4: Fanconi anemia (ORPHA:84, occasional)
- SLC5A1: Glucose-galactose malabsorption (ORPHA:35710, very frequent)
- HAVCR2: Subcutaneous panniculitis-like T-cell lymphoma (ORPHA:86884, frequent)
- LMNA: Hutchinson-Gilford progeria syndrome (ORPHA:740, very frequent)
- HNRNPA1: Amyotrophic lateral sclerosis (ORPHA:803, frequent)
- MDH2: Hereditary pheochromocytoma-paraganglioma (ORPHA:29072, frequent)
- C4B: Systemic lupus erythematosus (ORPHA:536, very frequent)
- ASXL1: Aggressive systemic mastocytosis (ORPHA:98850, frequent); Systemic mastocytosis with associated hematologic neoplasm (ORPHA:98849, frequent)
- SCNN1A (sodium channel epithelial 1 subunit alpha): Generalized pseudohypoaldosteronism type 1 (ORPHA:171876, occasional)
- OPTN: Amyotrophic lateral sclerosis (ORPHA:803, frequent)
- RUNX1: Aggressive systemic mastocytosis (ORPHA:98850, frequent)
- SDHAF1: Isolated succinate-CoQ reductase deficiency (ORPHA:3208, frequent)
- CDC73 (cell division cycle 73): Parathyroid carcinoma (ORPHA:143, frequent)
- ATP7A: Hirschsprung disease (ORPHA:388, frequent)
- TTR: ATTRV30M amyloidosis (ORPHA:85447, frequent)
- CHEK2: Familial colorectal cancer Type X (ORPHA:440437, very frequent); Osteosarcoma (ORPHA:668, very rare)
- KIF1B: Hereditary pheochromocytoma-paraganglioma (ORPHA:29072, frequent); neuroblastoma, susceptibility to, 1 (OMIM:256700)
- MLX (MAX dimerization protein MLX): Takayasu arteritis (ORPHA:3287, very frequent)
- IL6: inflammatory bowel disease 1 (OMIM:266600)
- SQSTM1: Amyotrophic lateral sclerosis (ORPHA:803, frequent)
- KRAS (KRas proto-oncogene, GTPase): Lynch syndrome (ORPHA:144, very frequent); Familial pancreatic carcinoma (ORPHA:1333, very frequent)
- STAT4: Rheumatoid factor-negative polyarticular juvenile idiopathic arthritis (ORPHA:85408, occasional); Behçet disease (ORPHA:117, occasional); Systemic lupus erythematosus (ORPHA:536, very frequent)
- GIPC1: Oculopharyngodistal myopathy (ORPHA:98897, very frequent)
- BAP1: Pleural mesothelioma (ORPHA:50251, frequent)
- FIG4: Amyotrophic lateral sclerosis (ORPHA:803, frequent)
- LMO1: Neuroblastoma (ORPHA:635, frequent)
- ANXA11: Amyotrophic lateral sclerosis (ORPHA:803, frequent)
- IL12B: Takayasu arteritis (ORPHA:3287, very frequent)
- SOD1: Amyotrophic lateral sclerosis (ORPHA:803, frequent)
- PRNP: fatal familial insomnia (OMIM:600072); Fatal familial insomnia (ORPHA:466, occasional); Huntington disease-like 1 (ORPHA:157941, occasional); 1 more
- RABL3 (RAB, member of RAS oncogene family like 3): Familial pancreatic carcinoma (ORPHA:1333, very frequent)
- TREM2 (triggering receptor expressed on myeloid cells 2): Amyotrophic lateral sclerosis (ORPHA:803, frequent)
- SELENON: Congenital fiber-type disproportion myopathy (ORPHA:2020, frequent)
- TLR4: Behçet disease (ORPHA:117, occasional)
- ALK: Neuroblastoma (ORPHA:635, frequent)
- BCL2: Follicular lymphoma (ORPHA:545, very frequent)
- FOXP1: MALT lymphoma (ORPHA:52417, very frequent)
- VHL: Sporadic pheochromocytoma/secreting paraganglioma (ORPHA:276621, frequent); Hereditary pheochromocytoma-paraganglioma (ORPHA:29072, frequent)
- SDHAF2: Hereditary pheochromocytoma-paraganglioma (ORPHA:29072, frequent)
- BRCA2: Familial colorectal cancer Type X (ORPHA:440437, very frequent); Fanconi anemia (ORPHA:84, occasional); Nephroblastoma (ORPHA:654, occasional); 1 more
- IRF2BP2: Acute promyelocytic leukemia (ORPHA:520, frequent)
- BLK: Systemic lupus erythematosus (ORPHA:536, very frequent)
- RB1: Osteosarcoma (ORPHA:668, very rare)
- FANCD2: Fanconi anemia (ORPHA:84, occasional)
- RPS20: Familial colorectal cancer Type X (ORPHA:440437, very frequent)
- FANCI: Fanconi anemia (ORPHA:84, occasional)
- B2M: (OMIM:620659, 2/3)
- SMO: Hirschsprung disease (ORPHA:388, frequent)
- PRKAR1A (protein kinase cAMP-dependent type I regulatory subunit alpha): Adrenocortical carcinoma (ORPHA:1501, frequent); Acute promyelocytic leukemia (ORPHA:520, frequent)
- EHHADH: Primary Fanconi renotubular syndrome (ORPHA:3337, frequent)
- KIAA0319L: Systemic lupus erythematosus (ORPHA:536, very frequent)
- MC2R: Familial glucocorticoid deficiency (ORPHA:361, frequent)
- HLA-B: Giant cell arteritis (ORPHA:397, very frequent); Behçet disease (ORPHA:117, occasional); Reactive arthritis (ORPHA:29207, occasional); 2 more
- IGH: Mantle cell lymphoma (ORPHA:52416, frequent); MALT lymphoma (ORPHA:52417, very frequent); Follicular lymphoma (ORPHA:545, very frequent)
- MUTYH (mutY DNA glycosylase): Familial colorectal cancer Type X (ORPHA:440437, very frequent)
- H19: Nephroblastoma (ORPHA:654, occasional)
- ITGA7: Congenital fiber-type disproportion myopathy (ORPHA:2020, frequent)
- NPAT: Familial colorectal cancer Type X (ORPHA:440437, very frequent)
- GALC: Infantile Krabbe disease (ORPHA:206436, occasional)
- CTRC: Tropical pancreatitis (ORPHA:103918, occasional)
- SDHA: Hereditary pheochromocytoma-paraganglioma (ORPHA:29072, frequent); Isolated succinate-CoQ reductase deficiency (ORPHA:3208, frequent); Carney-Stratakis syndrome (ORPHA:97286, frequent)
- PMS2: Lynch syndrome (ORPHA:144, very frequent)
- ANG: Amyotrophic lateral sclerosis (ORPHA:803, frequent)
- MAP2K1: Langerhans cell histiocytosis (ORPHA:389, occasional)
- CDKN1B: Multiple endocrine neoplasia type 1 (ORPHA:652, frequent)
- EDNRB: Hirschsprung disease (ORPHA:388, frequent)
- FAS: Behçet disease (ORPHA:117, occasional)
- GMPPA: Triple A syndrome (ORPHA:869, frequent)
- CTLA4: Granulomatosis with polyangiitis (ORPHA:900, very frequent); Classic mycosis fungoides (ORPHA:2584, very rare); Systemic lupus erythematosus (ORPHA:536, very frequent)
- COL4A5: X-linked Alport syndrome-diffuse leiomyomatosis (ORPHA:1018, occasional)
- KIT: Systemic mastocytosis with associated hematologic neoplasm (ORPHA:98849, frequent)
- CCR1: Behçet disease (ORPHA:117, occasional)
- EIF4G1: Hereditary late-onset Parkinson disease (ORPHA:411602, occasional)
- TYMP: Mitochondrial neurogastrointestinal encephalomyopathy (ORPHA:298, frequent); mitochondrial DNA depletion syndrome 1 (OMIM:603041, 20/20)
- HFE: Symptomatic form of HFE-related hemochromatosis (ORPHA:465508, occasional)
- TRAPPC11: Triple A syndrome (ORPHA:869, frequent)
- RILPL1: Oculopharyngodistal myopathy (ORPHA:98897, very frequent)
- GCK: Isolated permanent neonatal diabetes mellitus (ORPHA:99885, very frequent)
- IFNGR1: Behçet disease (ORPHA:117, occasional); immunodeficiency 27A (OMIM:209950)
- EWSR1: Desmoplastic small round cell tumor (ORPHA:83469, frequent)
- XRCC2: Fanconi anemia (ORPHA:84, occasional)
- FCGR2B: Systemic lupus erythematosus (ORPHA:536, very frequent)
- CD28: Classic mycosis fungoides (ORPHA:2584, very rare)
- PMS1: Lynch syndrome (ORPHA:144, very frequent)
- TNFAIP3: Systemic lupus erythematosus (ORPHA:536, very frequent)
- DNASE1: Systemic lupus erythematosus (ORPHA:536, very frequent)
- SPP1: Systemic lupus erythematosus (ORPHA:536, very frequent)
- HACE1: Neuroblastoma (ORPHA:635, frequent)
- RAD51: Fanconi anemia (ORPHA:84, occasional)
- ERBB4: Amyotrophic lateral sclerosis (ORPHA:803, frequent)
- MST1: Primary sclerosing cholangitis (ORPHA:171, frequent)
- GLE1 (GLE1 RNA export mediator): Amyotrophic lateral sclerosis (ORPHA:803, frequent)
- LIG3 (DNA ligase 3): Mitochondrial neurogastrointestinal encephalomyopathy (ORPHA:298, frequent)
- KLRC4: Behçet disease (ORPHA:117, occasional)
- BCL10: MALT lymphoma (ORPHA:52417, very frequent)
- MATR3: Amyotrophic lateral sclerosis (ORPHA:803, frequent)
- HLA-DPA1: Granulomatosis with polyangiitis (ORPHA:900, very frequent)
- EPAS1: Sporadic pheochromocytoma/secreting paraganglioma (ORPHA:276621, frequent)
- IL12A: Behçet disease (ORPHA:117, occasional)
- NOS1: Idiopathic achalasia (ORPHA:930, frequent)
- PTPN22 (protein tyrosine phosphatase non-receptor type 22): Giant cell arteritis (ORPHA:397, very frequent); Rheumatoid factor-negative polyarticular juvenile idiopathic arthritis (ORPHA:85408, occasional); Granulomatosis with polyangiitis (ORPHA:900, very frequent); 1 more
- POLD1: Familial colorectal cancer Type X (ORPHA:440437, very frequent)
- FANCF: Fanconi anemia (ORPHA:84, occasional)
- SPINK1: Tropical pancreatitis (ORPHA:103918, occasional)
- IRF5: Systemic lupus erythematosus (ORPHA:536, very frequent)
- SNCA: autosomal dominant Parkinson disease 4 (OMIM:605543); Hereditary late-onset Parkinson disease (ORPHA:411602, occasional)
- STAT5B: Acute promyelocytic leukemia (ORPHA:520, frequent)
- BMPR1A: Familial colorectal cancer Type X (ORPHA:440437, very frequent)
- MALT1: MALT lymphoma (ORPHA:52417, very frequent)
- FANCE: Fanconi anemia (ORPHA:84, occasional)
- MEN1: Multiple endocrine neoplasia type 1 (ORPHA:652, frequent)
- PTPN2: Rheumatoid factor-negative polyarticular juvenile idiopathic arthritis (ORPHA:85408, occasional)
- GPR35: Primary sclerosing cholangitis (ORPHA:171, frequent)
- IL23R: Behçet disease (ORPHA:117, occasional)
- NF1: Hereditary pheochromocytoma-paraganglioma (ORPHA:29072, frequent)
- UNC45A (unc-45 myosin chaperone A): osteootohepatoenteric syndrome (OMIM:619377, 1/4)
- HTT: Huntington disease (ORPHA:399, frequent); Juvenile Huntington disease (ORPHA:248111, frequent)
- MYCN: Neuroblastoma (ORPHA:635, frequent)
- POLE: Familial colorectal cancer Type X (ORPHA:440437, very frequent)
- DLST: Hereditary pheochromocytoma-paraganglioma (ORPHA:29072, frequent)
- ERBB2: Hirschsprung disease (ORPHA:388, frequent)
- PANK2: Classic pantothenate kinase-associated neurodegeneration (ORPHA:216866, occasional)
- GJB3 (gap junction protein beta 3): Erythrokeratodermia variabilis (ORPHA:317, very frequent)
- MAP3K20: Congenital fiber-type disproportion myopathy (ORPHA:2020, frequent)
- AVP: Hereditary arginine vasopressin deficiency (ORPHA:30925, frequent)
- RET: Hirschsprung disease (ORPHA:388, frequent); Sporadic pheochromocytoma/secreting paraganglioma (ORPHA:276621, frequent); Hereditary pheochromocytoma-paraganglioma (ORPHA:29072, frequent)
- BRCA1: Fanconi anemia (ORPHA:84, occasional); Familial pancreatic carcinoma (ORPHA:1333, very frequent)
- SCNN1B: Generalized pseudohypoaldosteronism type 1 (ORPHA:171876, occasional)
- NRTN: Hirschsprung disease (ORPHA:388, frequent)
- MPL: Familial thrombocytosis (ORPHA:71493, occasional)
- CD244: rheumatoid arthritis (OMIM:180300)
- FANCL: Fanconi anemia (ORPHA:84, occasional)
- RAD51C: Fanconi anemia (ORPHA:84, occasional)
- BMP6: Symptomatic form of HFE-related hemochromatosis (ORPHA:465508, occasional)
- BCL6: Follicular lymphoma (ORPHA:545, very frequent)
- CTNNB1 (catenin beta 1): Adrenocortical carcinoma (ORPHA:1501, frequent)
- AAAS: Triple A syndrome (ORPHA:869, frequent)
- RFWD3: Fanconi anemia (ORPHA:84, occasional)
- CIITA: rheumatoid arthritis (OMIM:180300)
- PDCD1 (programmed cell death 1): Systemic lupus erythematosus (ORPHA:536, very frequent)
- SLC39A4: Acrodermatitis enteropathica (ORPHA:37, occasional)
- ATM: Familial colorectal cancer Type X (ORPHA:440437, very frequent); Mantle cell lymphoma (ORPHA:52416, frequent)
- NOD2 (nucleotide binding oligomerization domain containing 2): YAO SYNDROME (OMIM:617321, 35/76); inflammatory bowel disease 1 (OMIM:266600)
- KCNJ11: Isolated permanent neonatal diabetes mellitus (ORPHA:99885, very frequent)
- NABP1: Acute promyelocytic leukemia (ORPHA:520, frequent)
- VPS13A: Choreoacanthocytosis (ORPHA:2388, occasional)
- ERAP1: Behçet disease (ORPHA:117, occasional)
- MAX: Hereditary pheochromocytoma-paraganglioma (ORPHA:29072, frequent)
- STAT1 (signal transducer and activator of transcription 1): autoimmune enteropathy and endocrinopathy - susceptibility to chronic infections syndrome (OMIM:614162, 2/5)
- ABCB7: X-linked sideroblastic anemia with ataxia (OMIM:301310, 2/2)
- NNT: Familial glucocorticoid deficiency (ORPHA:361, frequent)

Further genes annotated to more specific terms (56):
- TRPV4 (transient receptor potential cation channel subfamily V member 4)
- CD4 (CD4 molecule)
- ACADM (acyl-CoA dehydrogenase medium chain)
- HSPG2 (heparan sulfate proteoglycan 2)
- PCNT (pericentrin)
- SLC9A6 (solute carrier family 9 member A6)
- NBN (nibrin)
- ERLIN1 (ER lipid raft associated 1)
- CFTR (CF transmembrane conductance regulator)
- CEP63 (centrosomal protein 63)
- STUB1 (STIP1 homology and U-box containing protein 1)
- CEP152 (centrosomal protein 152)
- SLC6A8 (solute carrier family 6 member 8)
- DNA2 (DNA replication helicase/nuclease 2)
- NUP85 (nucleoporin 85)
- TRMT2B (tRNA methyltransferase 2B)
- ALS2 (alsin Rho guanine nucleotide exchange factor ALS2)
- VPS13C (vacuolar protein sorting 13 homolog C)
- SPG11 (SPG11 vesicle trafficking associated, spatacsin)
- CENPE (centromere protein E)
- ATP13A2 (ATPase cation transporting 13A2)
- TRAIP (TRAF interacting protein)
- CUL4B (cullin 4B)
- PTEN (phosphatase and tensin homolog)
- MAFB (MAF bZIP transcription factor B)
- SYNE1 (spectrin repeat containing nuclear envelope protein 1)
- CNTNAP1 (contactin associated protein 1)
- RRM1 (ribonucleotide reductase catalytic subunit M1)
- NDP (norrin cystine knot growth factor NDP)
- UNC80 (unc-80 subunit of NALCN channel complex)
- SPTLC1 (serine palmitoyltransferase long chain base subunit 1)
- RFC4 (replication factor C subunit 4)
- ERCC2 (ERCC excision repair 2, TFIIH core complex helicase subunit)
- ERCC3 (ERCC excision repair 3, TFIIH core complex helicase subunit)
- LIPA (lipase A, lysosomal acid type)
- TGFB1 (transforming growth factor beta 1)
- SUCLA2 (succinate-CoA ligase ADP-forming subunit beta)
- ATRIP (ATR interacting protein)
- NIN (ninein)
- CEP295 (centrosomal protein 295)
- AKT1 (AKT serine/threonine kinase 1)
- GNE (glucosamine (UDP-N-acetyl)-2-epimerase/N-acetylmannosamine kinase)
- ATR (ATR checkpoint kinase)
- RBBP8 (RB binding protein 8, endonuclease)
- SIGMAR1 (sigma receptor chaperone 1)
- CPAP (centrosome assembly and centriole elongation protein)
- NSMCE2 (NSE2 SUMO ligase component of SMC5/6 complex)
- PLK4 (polo like kinase 4)
- SORD (sorbitol dehydrogenase)
- ERCC5 (ERCC excision repair 5, endonuclease)
- FOXP3 (forkhead box P3)
- GFAP (glial fibrillary acidic protein)
- TSHZ3 (teashirt zinc finger homeobox 3)
- SPTLC2 (serine palmitoyltransferase long chain base subunit 2)
- IRF4 (interferon regulatory factor 4)
- TRIM37 (tripartite motif containing 37)
